# Hodgkin's lymphoma, lymphocytic-histiocytic predominance

Organism: Homo sapiens
Source: miEAA, MNDR precursor

microRNAs (529):
hsa-mir-26b, hsa-mir-199a-1, hsa-mir-151b, hsa-mir-133a-1, hsa-mir-451b, hsa-mir-126, hsa-mir-9-1, hsa-mir-297, hsa-mir-133b, hsa-mir-1303, hsa-mir-30c-1, hsa-mir-2110, hsa-mir-195, hsa-mir-548a-2, hsa-mir-194-1, hsa-mir-544b, hsa-mir-454, hsa-mir-216b, hsa-mir-514a-2, hsa-mir-200a, hsa-mir-570, hsa-mir-101-2, hsa-mir-29c, hsa-mir-760, hsa-mir-196a-2,
hsa-mir-526a-2, hsa-mir-339, hsa-mir-767, hsa-mir-218-2, hsa-mir-128-2, hsa-mir-1302-6, hsa-mir-1228, hsa-mir-642b, hsa-mir-493, hsa-mir-367, hsa-mir-515-2, hsa-mir-3148, hsa-mir-3196, hsa-mir-516b-2, hsa-mir-21, hsa-mir-487b, hsa-mir-519c, hsa-mir-183, hsa-mir-199a-2, hsa-mir-449c, hsa-mir-1-2, hsa-mir-1179, hsa-mir-1249, hsa-mir-320c-2, hsa-mir-455,
hsa-mir-640, hsa-mir-379, hsa-mir-564, hsa-mir-1827, hsa-mir-147b, hsa-mir-520e, hsa-mir-323a, hsa-mir-616, hsa-mir-659, hsa-mir-1207, hsa-mir-513b, hsa-mir-369, hsa-mir-144, hsa-mir-361, hsa-mir-499b, hsa-mir-668, hsa-mir-363, hsa-mir-487a, hsa-mir-658, hsa-mir-365a, hsa-mir-217, hsa-mir-675, hsa-mir-758, hsa-mir-499a, hsa-mir-521-2,
hsa-mir-557, hsa-mir-188, hsa-mir-199b, hsa-mir-655, hsa-mir-526a-1, hsa-mir-124-1, hsa-mir-193b, hsa-let-7d, hsa-mir-146b, hsa-mir-298, hsa-mir-320d-2, hsa-mir-561, hsa-mir-1296, hsa-mir-302c, hsa-mir-145, hsa-mir-513c, hsa-mir-520f, hsa-mir-376a-1, hsa-mir-1245b, hsa-mir-410, hsa-mir-93, hsa-mir-132, hsa-mir-184, hsa-mir-488, hsa-mir-602,
hsa-mir-17, hsa-mir-150, hsa-mir-513a-1, hsa-mir-521-1, hsa-mir-544a, hsa-mir-3130-2, hsa-mir-590, hsa-mir-135a-1, hsa-mir-103a-1, hsa-mir-25, hsa-mir-941-4, hsa-mir-1233-2, hsa-mir-517a, hsa-mir-489, hsa-mir-224, hsa-mir-378b, hsa-mir-302f, hsa-mir-194-2, hsa-mir-124-2, hsa-mir-599, hsa-mir-550a-2, hsa-mir-335, hsa-mir-100, hsa-mir-92b, hsa-mir-608,
hsa-mir-650, hsa-mir-345, hsa-mir-885, hsa-mir-922, hsa-mir-186, hsa-mir-3179-3, hsa-mir-96, hsa-mir-575, hsa-mir-149, hsa-mir-519a-2, hsa-mir-711, hsa-mir-615, hsa-mir-766, hsa-mir-329-1, hsa-mir-574, hsa-mir-34c, hsa-mir-873, hsa-mir-134, hsa-mir-20a, hsa-mir-1322, hsa-mir-378d-1, hsa-mir-15a, hsa-mir-625, hsa-mir-29b-1, hsa-mir-571,
hsa-mir-632, hsa-mir-187, hsa-mir-190a, hsa-mir-19b-2, hsa-mir-637, hsa-mir-340, hsa-mir-30d, hsa-mir-518c, hsa-mir-212, hsa-mir-512-1, hsa-mir-744, hsa-mir-490, hsa-mir-647, hsa-mir-153-1, hsa-mir-1293, hsa-mir-542, hsa-mir-99b, hsa-mir-383, hsa-mir-448, hsa-mir-331, hsa-mir-1302-2, hsa-mir-1275, hsa-mir-141, hsa-mir-30a, hsa-mir-484,
hsa-mir-106a, hsa-mir-324, hsa-mir-671, hsa-mir-326, hsa-mir-329-2, hsa-mir-33a, hsa-mir-374a, hsa-mir-181a-1, hsa-mir-221, hsa-mir-27b, hsa-mir-2861, hsa-mir-550b-1, hsa-mir-138-2, hsa-mir-133a-2, hsa-mir-205, hsa-mir-3130-1, hsa-mir-660, hsa-mir-127, hsa-mir-512-2, hsa-mir-320b-1, hsa-mir-378g, hsa-mir-1181, hsa-mir-325, hsa-mir-301a, hsa-mir-27a,
hsa-mir-3179-1, hsa-mir-449a, hsa-mir-210, hsa-mir-591, hsa-mir-197, hsa-mir-107, hsa-mir-431, hsa-mir-629, hsa-mir-192, hsa-mir-452, hsa-mir-202, hsa-mir-1286, hsa-mir-520h, hsa-mir-648, hsa-mir-365b, hsa-mir-382, hsa-mir-944, hsa-mir-29b-2, hsa-mir-1285-2, hsa-mir-129-2, hsa-mir-375, hsa-mir-200b, hsa-let-7c, hsa-mir-222, hsa-mir-510,
hsa-mir-525, hsa-mir-3151, hsa-mir-26a-2, hsa-mir-33b, hsa-mir-23a, hsa-mir-103a-2, hsa-mir-182, hsa-mir-548d-2, hsa-mir-621, hsa-mir-302a, hsa-mir-147a, hsa-mir-31, hsa-mir-1471, hsa-mir-23b, hsa-mir-526b, hsa-mir-595, hsa-mir-518b, hsa-mir-154, hsa-mir-516b-1, hsa-mir-129-1, hsa-mir-1231, hsa-mir-299, hsa-mir-424, hsa-mir-518a-2, hsa-mir-320a,
hsa-mir-7-3, hsa-mir-16-2, hsa-mir-502, hsa-mir-362, hsa-mir-516a-1, hsa-mir-328, hsa-mir-342, hsa-mir-509-2, hsa-mir-373, hsa-mir-874, hsa-mir-320d-1, hsa-mir-216a, hsa-mir-577, hsa-mir-30c-2, hsa-mir-514a-1, hsa-mir-196b, hsa-mir-181b-2, hsa-mir-941-1, hsa-mir-346, hsa-mir-612, hsa-mir-548c, hsa-mir-92a-2, hsa-mir-422a, hsa-mir-125a, hsa-let-7g,
hsa-mir-32, hsa-mir-425, hsa-mir-148b, hsa-mir-302d, hsa-mir-378a, hsa-mir-24-1, hsa-let-7a-1, hsa-mir-193a, hsa-mir-450a-1, hsa-mir-128-1, hsa-mir-9-3, hsa-mir-320c-1, hsa-mir-95, hsa-mir-1234, hsa-mir-610, hsa-mir-1266, hsa-mir-301b, hsa-let-7a-2, hsa-mir-124-3, hsa-mir-18b, hsa-mir-433, hsa-mir-451a, hsa-mir-378e, hsa-mir-378d-2, hsa-let-7i,
hsa-mir-92a-1, hsa-mir-519d, hsa-mir-320b-2, hsa-mir-519e, hsa-mir-494, hsa-mir-1302-7, hsa-mir-10a, hsa-mir-642a, hsa-mir-661, hsa-mir-381, hsa-mir-514a-3, hsa-mir-942, hsa-mir-10b, hsa-mir-1271, hsa-mir-1469, hsa-mir-181c, hsa-mir-143, hsa-mir-181d, hsa-mir-548d-1, hsa-mir-593, hsa-mir-636, hsa-mir-208a, hsa-mir-584, hsa-mir-601, hsa-mir-19a,
hsa-mir-497, hsa-mir-101-1, hsa-mir-941-3, hsa-mir-208b, hsa-let-7b, hsa-mir-296, hsa-mir-3186, hsa-let-7f-1, hsa-mir-518f, hsa-mir-155, hsa-mir-2355, hsa-mir-520g, hsa-mir-138-1, hsa-mir-519b, hsa-mir-1301, hsa-mir-196a-1, hsa-mir-99a, hsa-mir-337, hsa-mir-509-3, hsa-mir-376c, hsa-let-7e, hsa-mir-449b, hsa-mir-4257, hsa-mir-29a, hsa-mir-550b-2,
hsa-mir-592, hsa-mir-137, hsa-mir-130a, hsa-mir-105-1, hsa-mir-1183, hsa-mir-152, hsa-mir-338, hsa-mir-1909, hsa-mir-22, hsa-mir-140, hsa-mir-139, hsa-mir-372, hsa-mir-1229, hsa-mir-330, hsa-mir-933, hsa-mir-504, hsa-mir-520d, hsa-mir-500b, hsa-mir-423, hsa-mir-624, hsa-mir-630, hsa-mir-409, hsa-mir-508, hsa-mir-378c, hsa-mir-583,
hsa-mir-190b, hsa-mir-1258, hsa-mir-517c, hsa-mir-215, hsa-mir-663b, hsa-mir-130b, hsa-mir-148a, hsa-mir-34b, hsa-mir-527, hsa-mir-1297, hsa-let-7a-3, hsa-mir-135a-2, hsa-mir-550a-3, hsa-mir-507, hsa-mir-125b-1, hsa-mir-1-1, hsa-mir-572, hsa-mir-495, hsa-mir-1233-1, hsa-mir-518e, hsa-mir-1256, hsa-mir-98, hsa-mir-105-2, hsa-mir-376b, hsa-mir-191,
hsa-mir-429, hsa-mir-492, hsa-mir-491, hsa-mir-513a-2, hsa-mir-135b, hsa-mir-302e, hsa-mir-509-1, hsa-mir-519a-1, hsa-mir-181a-2, hsa-mir-765, hsa-mir-7-1, hsa-mir-153-2, hsa-mir-3179-2, hsa-mir-384, hsa-mir-603, hsa-mir-18a, hsa-mir-122, hsa-mir-24-2, hsa-mir-596, hsa-mir-376a-2, hsa-mir-450b, hsa-mir-28, hsa-mir-103b-1, hsa-mir-708, hsa-mir-1246,
hsa-mir-3940, hsa-mir-1299, hsa-mir-646, hsa-mir-605, hsa-mir-1915, hsa-mir-19b-1, hsa-mir-378f, hsa-mir-523, hsa-mir-633, hsa-mir-218-1, hsa-mir-450a-2, hsa-mir-198, hsa-mir-206, hsa-mir-181b-1, hsa-mir-16-1, hsa-mir-552, hsa-mir-506, hsa-mir-567, hsa-mir-1305, hsa-mir-1227, hsa-mir-617, hsa-mir-323b, hsa-mir-938, hsa-mir-432, hsa-mir-598,
hsa-mir-520b, hsa-mir-377, hsa-mir-378h, hsa-mir-34a, hsa-mir-320e, hsa-mir-136, hsa-mir-125b-2, hsa-mir-185, hsa-mir-550a-1, hsa-mir-421, hsa-mir-498, hsa-mir-300, hsa-mir-515-1, hsa-mir-1285-1, hsa-mir-9-2, hsa-mir-1302-4, hsa-mir-4306, hsa-mir-7-2, hsa-mir-548b, hsa-mir-522, hsa-let-7f-2, hsa-mir-614, hsa-mir-1302-8, hsa-mir-26a-1, hsa-mir-569,
hsa-mir-539, hsa-mir-20b, hsa-mir-3163, hsa-mir-15b, hsa-mir-501, hsa-mir-1273c, hsa-mir-622, hsa-mir-1290, hsa-mir-485, hsa-mir-1202, hsa-mir-520c, hsa-mir-106b, hsa-mir-214, hsa-mir-1224, hsa-mir-518a-1, hsa-mir-548a-1, hsa-mir-483, hsa-mir-548a-3, hsa-mir-652, hsa-mir-551a, hsa-mir-378i, hsa-mir-657, hsa-mir-505, hsa-mir-1302-5, hsa-mir-503,
hsa-mir-211, hsa-mir-146a, hsa-mir-516a-2, hsa-mir-663a, hsa-mir-1302-1, hsa-mir-302b, hsa-mir-1260a, hsa-mir-524, hsa-mir-103b-2, hsa-mir-718, hsa-mir-500a, hsa-mir-200c, hsa-mir-1302-3, hsa-mir-223, hsa-mir-532, hsa-mir-151a, hsa-mir-142, hsa-mir-520a, hsa-mir-370, hsa-mir-371a, hsa-mir-411, hsa-mir-30b, hsa-mir-638, hsa-mir-204, hsa-mir-374b,
hsa-mir-1323, hsa-mir-1245a, hsa-mir-628, hsa-mir-30e
